GO term: DNA clamp unloader activity
Species: Saccharomyces cerevisiae S288C
Database: Gene Ontology annotations
Description: Facilitating the opening of the ring structure of the PCNA complex, or any of the related sliding clamp complexes, and their removal from the DNA duplex, driven by ATP hydrolysis.
Identifier: GO:0061860
Synonyms: DNA clamp unloading activity
Parent terms: is a ATP-dependent activity, acting on DNA
Aspect: molecular function
Evidence codes: IDA direct assay

Complexes and other annotated entities (1):
- DNA replication factor C complex, ELG1 variant: enables, IDA PMID:23499004
